resistance to chemicals: normal (brefeldin A)
Candida albicans SC5314, Candida Genome Database phenotype annotations

Parent terms: is a resistance to chemicals: normal

Genes whose perturbation gives this phenotype (2):
- CAALFM_CR09100CA (pyridoxine 4-dehydrogenase): overexpression, heterozygous diploid, classical genetics PMID:15114480; null, homozygous diploid, classical genetics PMID:15114480
- CDR3 (Cdr3p): overexpression, aneuploid, classical genetics PMID:9393682
